Organism: Homo sapiens
Source: Harmonizome dataset GO Biological Process Annotations 2015 (part 2 of 2)
Set type: biological process

Genes, continued:
PBXIP1, PCBD1, PCBD2, PCGF1, PCGF2, PCGF3, PCGF5, PCGF6, PCID2, PCNA, PDCD4, PDE2A, PDE8A, PDGFB, PDLIM1, PDPK1, PDX1, PEG3, PELI1, PELP1, PER1, PER2, PER3, PERM1, PEX14,
PEX2, PF4, PFDN1, PFDN5, PFN1, PGBD1, PGR, PHB1, PHB2, PHF1, PHF10, PHF11, PHF12, PHF14, PHF19, PHF2, PHF20, PHF21A, PHF5A, PHF6, PHF8, PHIP, PHOX2A, PHOX2B, PHTF1,
PHTF2, PIAS1, PIAS2, PIAS3, PIAS4, PICALM, PID1, PIDD1, PIK3R1, PIK3R2, PIM1, PIM2, PINK1, PIR, PITX1, PITX2, PITX3, PKD1, PKD2, PKHD1, PKIA, PKIG, PKN1, PKN2, PKNOX1,
PKNOX2, PLA2G10, PLA2G1B, PLAC8, PLAG1, PLAGL1, PLAGL2, PLCB1, PLK1, PLK3, PLPP3, PLRG1, PLSCR1, PML, PNN, PNPT1, PNRC1, PNRC2, POFUT1, POGK, POLA1, POLR2A, POLR2B, POLR2C, POLR2D,
POLR2E, POLR2F, POLR2G, POLR2H, POLR2I, POLR2J, POLR2K, POLR2L, POLR3C, POLR3F, POLR3G, POMC, POU1F1, POU2AF1, POU2F1, POU2F2, POU2F3, POU3F1, POU3F2, POU3F3, POU3F4, POU4F1, POU4F2, POU4F3, POU5F1,
POU5F1B, POU5F2, POU6F1, POU6F2, PPARA, PPARD, PPARG, PPARGC1A, PPARGC1B, PPID, PPIE, PPM1A, PPM1F, PPP1R12A, PPP1R13L, PPP1R15A, PPP1R8, PPP2CA, PPP2R1A, PPP3CA, PPP3CB, PPP3R1, PPRC1, PQBP1, PRAME,
PRAMEF1, PRAMEF15, PRAMEF16, PRAMEF17, PRAMEF2, PRAMEF22, PRAMEF6, PRDM1, PRDM10, PRDM12, PRDM13, PRDM14, PRDM15, PRDM16, PRDM2, PRDM4, PRDM5, PRDM6, PRDM7, PRDM8, PRDM9, PRDX3, PRDX5, PREB, PRICKLE1,
PRKAA1, PRKAA2, PRKAR1A, PRKCB, PRKCH, PRKCI, PRKCQ, PRKCZ, PRKD1, PRKD2, PRKDC, PRKN, PRMT1, PRMT2, PRMT3, PRMT5, PRMT6, PRMT7, PRMT8, PRNP, PROP1, PROX1, PROX2, PRPF19, PRPF6,
PRR13, PRRX1, PRRX2, PSEN1, PSIP1, PSMA6, PSMC3, PSMC3IP, PSMC5, PSMD10, PSMD9, PSPC1, PSRC1, PTBP1, PTBP2, PTBP3, PTCD2, PTCH1, PTEN, PTF1A, PTGES2, PTGIS, PTH, PTHLH, PTOV1,
PTPN14, PTPRK, PTTG1, PUF60, PURA, PURB, PUS1, PYCARD, PYDC1, PYGO1, RAB7B, RAD21, RAD54L2, RAI1, RALGAPA1, RAMP3, RAN, RAP2C, RARA, RARB, RARG, RASA1, RASD1, RASL11A, RAX,
RAX2, RB1, RB1CC1, RBBP4, RBBP5, RBBP7, RBBP8, RBCK1, RBFOX1, RBFOX2, RBFOX3, RBL1, RBL2, RBM11, RBM15, RBM15B, RBM20, RBM22, RBM25, RBM38, RBM39, RBM4, RBM42, RBM5, RBM8A,
RBMX, RBMXL1, RBMY1A1, RBPJ, RBPJL, RBPMS, RBX1, RCAN1, RCBTB1, RCOR1, RCOR2, RCOR3, RECQL5, REL, RELA, RELB, RELN, RERE, REST, RET, REXO4, RFC1, RFX1, RFX2, RFX3,
RFX4, RFX5, RFX6, RFX7, RFX8, RFXANK, RFXAP, RGCC, RGMA, RGMB, RGS14, RHEBL1, RHOG, RHOH, RHOQ, RHOXF1, RHOXF2, RHOXF2B, RIGI, RING1, RIOX1, RIOX2, RIPK1, RIPK2, RIPK3,
RIPPLY1, RIPPLY3, RITA1, RLF, RLIM, RNASEL, RNF10, RNF111, RNF14, RNF141, RNF168, RNF187, RNF2, RNF20, RNF25, RNF31, RNF4, RNF40, RNF41, RNF6, RNF8, RNPS1, ROR2, RORA, RORC,
RPAP2, RPL6, RPRD1A, RPRD1B, RPS13, RPS14, RPS27A, RPS3, RPS6KA1, RPS6KA3, RPS6KA4, RPS6KA5, RPTOR, RREB1, RRM2, RRN3, RRP8, RSF1, RTF1, RTRAF, RUNX1, RUNX1T1, RUNX2, RUNX3, RUVBL1,
RUVBL2, RWDD3, RXRA, RXRB, RXRG, RYBP, RYR2, S100A1, S100A12, S100A8, S100A9, S1PR1, SACK1G, SAFB, SAFB2, SALL1, SALL2, SALL3, SALL4, SAMD11, SAMD4B, SAP130, SAP18, SAP25, SAP30,
SAP30BP, SAP30L, SARNP, SATB1, SATB2, SBNO1, SBNO2, SCAI, SCAND1, SCAND3, SCAP, SCGB1A1, SCMH1, SCML1, SCML2, SCML4, SCRT1, SCRT2, SCX, SCYL1, SEC14L2, SECISBP2, SEMA4D, SENP1, SENP2,
SERPINE1, SERPINF2, SERTAD1, SERTAD2, SERTAD3, SET, SETD1A, SETD1B, SETD2, SETD3, SETD6, SETD7, SETDB1, SETDB2, SETSIP, SETX, SF1, SF3A1, SF3B4, SFMBT1, SFMBT2, SFPQ, SFRP1, SFRP2, SFRP4,
SFRP5, SFSWAP, SGF29, SGK1, SHH, SHOX, SHOX2, SHQ1, SIAH2, SIGIRR, SIM1, SIM2, SIN3A, SIN3B, SIRT1, SIRT2, SIRT4, SIRT5, SIRT7, SIX1, SIX2, SIX3, SIX4, SIX5, SIX6,
SKAP1, SKI, SKIC8, SKIL, SKOR1, SKOR2, SLA2, SLC11A1, SLC26A3, SLC2A4RG, SLC30A9, SLC39A5, SLC40A1, SLC9A1, SLIRP, SLTM, SMAD1, SMAD2, SMAD3, SMAD4, SMAD5, SMAD6, SMAD7, SMAD9, SMARCA1,
SMARCA2, SMARCA4, SMARCA5, SMARCAD1, SMARCAL1, SMARCB1, SMARCC1, SMARCC2, SMARCD1, SMARCD2, SMARCD3, SMARCE1, SMO, SMURF1, SMURF2, SMYD1, SMYD2, SMYD3, SNAI1, SNAI2, SNAI3, SNAPC1, SNAPC2, SNAPC3, SNAPC4,
SNAPC5, SNCA, SND1, SNF8, SNIP1, SNRNP70, SNW1, SNX6, SOD2, SOHLH1, SON, SORBS3, SOST, SOX1, SOX10, SOX11, SOX12, SOX13, SOX14, SOX15, SOX17, SOX18, SOX2, SOX21, SOX3,
SOX30, SOX4, SOX5, SOX6, SOX7, SOX8, SOX9, SP1, SP100, SP110, SP140, SP140L, SP2, SP3, SP4, SP5, SP6, SP7, SP8, SP9, SPAG8, SPATA24, SPDEF, SPEN, SPHK1,
SPI1, SPIB, SPIC, SPZ1, SQSTM1, SRA1, SRC, SRCAP, SREBF1, SREBF2, SRF, SRFBP1, SRPK1, SRPK2, SRRM4, SRRT, SRSF1, SRSF10, SRSF12, SRSF2, SRSF4, SRSF6, SRSF7, SRSF9, SRY,
SS18, SS18L1, SSBP2, SSBP3, SSRP1, SSU72, SSX1, SSX3, SSX5, SSX7, ST18, STAT1, STAT2, STAT3, STAT4, STAT5A, STAT5B, STAT6, STING1, STK16, STK36, STRAP, STRN3, SUB1, SUDS3,
SUFU, SUMO1, SUPT16H, SUPT20H, SUPT20HL2, SUPT3H, SUPT4H1, SUPT5H, SUPT6H, SUPT7L, SUPV3L1, SUV39H1, SUV39H2, SUZ12, SYK, TAB1, TAB2, TAB3, TADA1, TADA2A, TADA2B, TADA3, TAF1, TAF10, TAF11,
TAF12, TAF13, TAF15, TAF1A, TAF1B, TAF1C, TAF1D, TAF1L, TAF2, TAF3, TAF4, TAF4B, TAF5, TAF5L, TAF6, TAF6L, TAF7, TAF7L, TAF8, TAF9, TAF9B, TAGLN3, TAL1, TAL2, TARBP1,
TARBP2, TARDBP, TASP1, TAX1BP1, TBK1, TBL1X, TBL1XR1, TBL1Y, TBP, TBPL1, TBPL2, TBR1, TBX1, TBX10, TBX15, TBX18, TBX19, TBX2, TBX20, TBX21, TBX22, TBX3, TBX4, TBX5, TBX6,
TBXT, TCEA1, TCEA2, TCEA3, TCEAL1, TCEAL2, TCEAL3, TCEAL4, TCEAL5, TCEAL7, TCEAL8, TCEANC, TCERG1, TCF12, TCF15, TCF19, TCF20, TCF21, TCF24, TCF25, TCF3, TCF4, TCF7, TCF7L1, TCF7L2,
TCFL5, TCP10L, TDG, TDP2, TDRD3, TEAD1, TEAD2, TEAD3, TEAD4, TEF, TEFM, TENM1, TERF2IP, TERT, TESC, TET1, TET2, TET3, TFAM, TFAP2A, TFAP2B, TFAP2C, TFAP2D, TFAP2E, TFAP4,
TFB1M, TFB2M, TFCP2, TFCP2L1, TFDP1, TFDP2, TFDP3, TFE3, TFEB, TFEC, TFIP11, TFPT, TGFB1, TGFB1I1, TGFB3, TGFBR1, TGFBR3, TGFBRAP1, TGIF1, TGIF2LX, TGIF2LY, TGS1, THAP1, THAP11, THAP7,
THOC1, THOC5, THRA, THRAP3, THRB, THRSP, TIA1, TIAL1, TICAM1, TIMELESS, TIRAP, TLE1, TLE2, TLE3, TLE4, TLE5, TLE6, TLR2, TLR3, TLR4, TLR9, TLX1, TLX2, TLX3, TMBIM6,
TMEM100, TMEM229A, TMF1, TMPO, TNF, TNFAIP3, TNFRSF11A, TNFRSF1A, TNFRSF4, TNFSF11, TNFSF18, TNFSF4, TNFSF8, TNIP1, TNIP2, TNKS, TNNI2, TNP1, TNRC18, TNRC6B, TNRC6C, TOB1, TONSL, TOP2A, TOPORS,
TOX, TOX2, TOX3, TOX4, TP53, TP53BP1, TP53INP1, TP53INP2, TP63, TP73, TPR, TRA2B, TRADD, TRAF1, TRAF2, TRAF3, TRAF5, TRAF6, TRAF7, TRAK1, TRAK2, TRAPPC2, TRERF1, TRIAP1, TRIB1,
TRIB3, TRIM11, TRIM13, TRIM14, TRIM15, TRIM16, TRIM21, TRIM22, TRIM24, TRIM25, TRIM26, TRIM27, TRIM28, TRIM29, TRIM31, TRIM32, TRIM33, TRIM34, TRIM37, TRIM38, TRIM40, TRIM5, TRIM52, TRIM62, TRIM8,
TRIP11, TRIP13, TRIP4, TRIP6, TRNP1, TRPS1, TRRAP, TSC2, TSC22D1, TSC22D2, TSC22D3, TSC22D4, TSFM, TSG101, TSHZ1, TSHZ2, TSHZ3, TSPYL2, TSSK4, TTC21B, TTC5, TTF1, TTF2, TULP3, TULP4,
TUT4, TWIST1, TWIST2, TWSG1, TXK, TXLNG, TXN, TXNIP, TYMS, U2AF2, UBA52, UBB, UBC, UBE2D1, UBE2D2, UBE2D3, UBE2I, UBE2L3, UBE2N, UBE3A, UBN1, UBN2, UBP1, UBR2, UBTF,
UCHL5, UCP1, UFL1, UHRF1, UIMC1, UNCX, URI1, USF1, USF2, USP13, USP15, USP16, USP2, USP21, USP22, USP3, USP47, USP51, USP7, USP9X, USP9Y, UTF1, UTP15, UTP4, UXT,
VAV1, VAX1, VAX2, VDR, VEGFA, VENTX, VEZF1, VGLL1, VGLL2, VGLL3, VGLL4, VHL, VIPAS39, VLDLR, VOPP1, VPS25, VPS36, VPS72, VSIR, VSX1, VSX2, WAC, WASL, WBP2, WDR5,
WDR77, WDTC1, WFS1, WNT1, WNT10B, WNT11, WNT2, WNT3A, WNT4, WNT5A, WNT6, WNT7A, WNT8A, WT1, WTAP, WTIP, WWC1, WWC2, WWC3, WWOX, WWP1, WWP2, WWTR1, XBP1, XCL1,
XPO1, XRCC5, XRCC6, XRN2, YAF2, YAP1, YBX1, YBX2, YBX3, YEATS2, YEATS4, YLPM1, YWHAB, YWHAH, YWHAQ, YY1, YY1AP1, YY2, ZBED3, ZBED6, ZBTB1, ZBTB10, ZBTB11, ZBTB12, ZBTB14,
ZBTB16, ZBTB17, ZBTB18, ZBTB2, ZBTB20, ZBTB21, ZBTB22, ZBTB24, ZBTB25, ZBTB26, ZBTB3, ZBTB32, ZBTB33, ZBTB34, ZBTB35, ZBTB37, ZBTB38, ZBTB39, ZBTB4, ZBTB40, ZBTB41, ZBTB42, ZBTB43, ZBTB44, ZBTB45,
ZBTB46, ZBTB47, ZBTB48, ZBTB49, ZBTB5, ZBTB6, ZBTB7A, ZBTB7B, ZBTB8A, ZBTB8B, ZBTB9, ZC3H12A, ZC3H14, ZC3H8, ZC3HAV1, ZCCHC12, ZEB1, ZEB2, ZFAT, ZFHX2, ZFHX3, ZFHX4, ZFP1, ZFP14, ZFP2,
ZFP28, ZFP3, ZFP30, ZFP36, ZFP36L1, ZFP36L2, ZFP37, ZFP41, ZFP42, ZFP57, ZFP62, ZFP64, ZFP69, ZFP69B, ZFP82, ZFP90, ZFP92, ZFPL1, ZFPM1, ZFPM2, ZFX, ZFY, ZFYVE16, ZGLP1, ZGPAT,
ZHX1, ZHX2, ZHX3, ZIC1, ZIC2, ZIC3, ZIC5, ZIK1, ZIM2, ZIM3, ZKSCAN1, ZKSCAN2, ZKSCAN3, ZKSCAN4, ZKSCAN5, ZKSCAN7, ZKSCAN8, ZMIZ1, ZMIZ2, ZMYM2, ZMYND11, ZMYND15, ZMYND8, ZNF10, ZNF100,
ZNF101, ZNF107, ZNF112, ZNF114, ZNF117, ZNF12, ZNF121, ZNF124, ZNF132, ZNF133, ZNF134, ZNF135, ZNF136, ZNF138, ZNF14, ZNF140, ZNF141, ZNF142, ZNF143, ZNF146, ZNF148, ZNF154, ZNF155, ZNF157, ZNF16,
ZNF160, ZNF165, ZNF169, ZNF17, ZNF174, ZNF175, ZNF18, ZNF180, ZNF181, ZNF182, ZNF184, ZNF189, ZNF19, ZNF195, ZNF197, ZNF2, ZNF20, ZNF200, ZNF202, ZNF205, ZNF207, ZNF208, ZNF211, ZNF212, ZNF213,
ZNF214, ZNF215, ZNF217, ZNF219, ZNF22, ZNF221, ZNF222, ZNF223, ZNF224, ZNF225, ZNF226, ZNF227, ZNF229, ZNF23, ZNF230, ZNF232, ZNF233, ZNF234, ZNF235, ZNF236, ZNF239, ZNF24, ZNF248, ZNF25, ZNF250,
ZNF251, ZNF253, ZNF254, ZNF256, ZNF257, ZNF26, ZNF260, ZNF263, ZNF264, ZNF266, ZNF267, ZNF268, ZNF273, ZNF274, ZNF275, ZNF276, ZNF277, ZNF28, ZNF280A, ZNF280B, ZNF280C, ZNF280D, ZNF281, ZNF282, ZNF283,
ZNF284, ZNF285, ZNF286A, ZNF286B, ZNF287, ZNF292, ZNF296, ZNF3, ZNF30, ZNF300, ZNF302, ZNF304, ZNF311, ZNF316, ZNF317, ZNF318, ZNF319, ZNF32, ZNF320, ZNF322, ZNF324, ZNF324B, ZNF326, ZNF329, ZNF331,
ZNF333, ZNF334, ZNF335, ZNF337, ZNF33A, ZNF33B, ZNF34, ZNF341, ZNF343, ZNF345, ZNF347, ZNF35, ZNF350, ZNF354A, ZNF354B, ZNF354C, ZNF358, ZNF362, ZNF366, ZNF367, ZNF37A, ZNF382, ZNF383, ZNF384, ZNF385A,
ZNF391, ZNF394, ZNF395, ZNF396, ZNF397, ZNF398, ZNF404, ZNF407, ZNF408, ZNF41, ZNF410, ZNF414, ZNF415, ZNF416, ZNF417, ZNF418, ZNF419, ZNF420, ZNF423, ZNF425, ZNF426, ZNF429, ZNF43, ZNF430, ZNF431,
ZNF432, ZNF433, ZNF436, ZNF438, ZNF439, ZNF44, ZNF440, ZNF441, ZNF442, ZNF443, ZNF444, ZNF445, ZNF446, ZNF449, ZNF45, ZNF451, ZNF454, ZNF460, ZNF461, ZNF462, ZNF467, ZNF468, ZNF469, ZNF470, ZNF471,
ZNF473, ZNF479, ZNF48, ZNF480, ZNF483, ZNF484, ZNF485, ZNF486, ZNF488, ZNF490, ZNF491, ZNF492, ZNF493, ZNF496, ZNF497, ZNF500, ZNF501, ZNF502, ZNF503, ZNF506, ZNF507, ZNF510, ZNF511, ZNF512, ZNF512B,
ZNF513, ZNF514, ZNF516, ZNF517, ZNF518A, ZNF518B, ZNF519, ZNF521, ZNF524, ZNF526, ZNF527, ZNF528, ZNF529, ZNF530, ZNF532, ZNF534, ZNF536, ZNF540, ZNF541, ZNF543, ZNF544, ZNF546, ZNF547, ZNF548, ZNF549,
ZNF550, ZNF551, ZNF552, ZNF554, ZNF555, ZNF556, ZNF557, ZNF558, ZNF559, ZNF560, ZNF561, ZNF562, ZNF563, ZNF564, ZNF565, ZNF566, ZNF567, ZNF568, ZNF569, ZNF57, ZNF570, ZNF571, ZNF572, ZNF573, ZNF574,
ZNF575, ZNF576, ZNF577, ZNF578, ZNF579, ZNF580, ZNF581, ZNF582, ZNF583, ZNF584, ZNF585A, ZNF585B, ZNF586, ZNF587, ZNF587B, ZNF589, ZNF592, ZNF593, ZNF594, ZNF596, ZNF597, ZNF599, ZNF600, ZNF605, ZNF606,
ZNF607, ZNF610, ZNF611, ZNF613, ZNF614, ZNF615, ZNF616, ZNF618, ZNF619, ZNF620, ZNF621, ZNF623, ZNF624, ZNF625, ZNF626, ZNF627, ZNF628, ZNF629, ZNF630, ZNF638, ZNF639, ZNF641, ZNF644, ZNF646, ZNF648,
ZNF649, ZNF652, ZNF653, ZNF654, ZNF655, ZNF658, ZNF660, ZNF662, ZNF664, ZNF665, ZNF667, ZNF668, ZNF669, ZNF670, ZNF671, ZNF672, ZNF674, ZNF675, ZNF676, ZNF677, ZNF679, ZNF680, ZNF681, ZNF682, ZNF683,
ZNF684, ZNF687, ZNF688, ZNF689, ZNF69, ZNF692, ZNF695, ZNF696, ZNF697, ZNF699, ZNF7, ZNF70, ZNF700, ZNF701, ZNF703, ZNF705A, ZNF705D, ZNF705G, ZNF707, ZNF708, ZNF709, ZNF71, ZNF710, ZNF711, ZNF713,
ZNF714, ZNF716, ZNF718, ZNF721, ZNF726, ZNF727, ZNF728, ZNF729, ZNF730, ZNF732, ZNF735, ZNF736, ZNF737, ZNF74, ZNF740, ZNF746, ZNF747, ZNF749, ZNF750, ZNF75A, ZNF75D, ZNF76, ZNF761, ZNF763, ZNF764,
ZNF765, ZNF766, ZNF768, ZNF77, ZNF770, ZNF771, ZNF772, ZNF773, ZNF774, ZNF775, ZNF776, ZNF777, ZNF778, ZNF780A, ZNF780B, ZNF781, ZNF782, ZNF784, ZNF785, ZNF786, ZNF787, ZNF789, ZNF79, ZNF790, ZNF791,
ZNF792, ZNF793, ZNF799, ZNF8, ZNF80, ZNF800, ZNF805, ZNF808, ZNF81, ZNF812P, ZNF813, ZNF814, ZNF816, ZNF821, ZNF823, ZNF827, ZNF829, ZNF83, ZNF835, ZNF836, ZNF837, ZNF84, ZNF841, ZNF844, ZNF845,
ZNF846, ZNF85, ZNF850, ZNF860, ZNF862, ZNF865, ZNF875, ZNF878, ZNF879, ZNF880, ZNF883, ZNF891, ZNF90, ZNF91, ZNF92, ZNF93, ZNF98, ZNF99, ZNHIT1, ZNHIT3, ZP3, ZPR1, ZRANB2, ZSCAN1, ZSCAN10,
ZSCAN16, ZSCAN18, ZSCAN2, ZSCAN20, ZSCAN21, ZSCAN22, ZSCAN23, ZSCAN25, ZSCAN26, ZSCAN29, ZSCAN30, ZSCAN31, ZSCAN32, ZSCAN4, ZSCAN5A, ZSCAN5B, ZSCAN9, ZXDA, ZXDB, ZXDC, ZZZ3

Gene list: regulation of rna metabolic process
Any process that modulates the frequency, rate or extent of the chemical reactions and pathways involving RNA. (Gene Ontology, GO_0051252)
Link: http://amigo.geneontology.org/amigo/term/GO:0051252
